Transcription factor: ATF7 (activating transcription factor 7)
Species: Homo sapiens
Database: ChEA3 tissue library, upper GI
Content: genes co-expressed with the factor in samples of this tissue

Co-expressed genes (300):
INHCAP, CH17-13I23.3, TAOK1, PARGP1, PLGLB2, RP4-614O4.11, CSPG4P5, RP11-403I13.4, VPS11, RP11-23J9.7, ANKRD18CP, CH17-478G19.2, MYBPC1, TRIM17, CYP4F25P, RP11-100G15.12, DDIT4L, SIGLEC6, ZNF550, RPL23AP1, GPR79P, RP11-303G3.6, AGAP13P, HCG22, AC096579.13,
PDZK1P1, RP11-157L3.6, KRT18P60, HSFY2, CTD-2547E10.6, RP11-885B4.2, AC004381.8, RP11-69H7.2, ANKRD20A17P, SNX18P26, RNY4P13, PRSS51, TRGV2, IGKJ2, AQP2, TTN, RP11-403P17.5, SIGLEC22P, RP11-84A14.6, RP11-369J21.13, IGKJ1, OR8T1P, RP11-141C7.5, PPP1R2P1, CLDN34,
AC010642.2, CTD-2285G11.1, OR5BK1P, RP11-274B21.13, NUP210P3, RP11-392E22.5, RP11-55J15.2, SAA4, AP005242.1, LDC1P, RP11-403I13.9, AC131097.4, IFITM4P, ACOT6, XXBAC-BPG181B23.6, ANTXRLP1, PCBP2P1, FAM25BP, TSSK1B, AL450992.6, RP11-23J9.6, RP11-848G14.2, KRTAP5-2, TRBV27, CYP4A26P,
SAA2-SAA4, RP11-495P10.10, AC007272.3, MT1DP, RP11-236F9.2, IGKJ4, BMS1P3, HHATL, WHR1B, AC027682.1, RP11-73B2.6, RP11-58C22.1, RP11-690I21.3, ADAM21, AC010547.9, RP11-1036E20.7, RP3-511B24.5, RP11-119D9.4, PGBD4P3, AL365273.1, AC003958.1, KRT41P, TUBA3E, DEFB109B, XXBAC-BPG32J3.20,
MED28P7, CSPG4P13, DPPA2P4, TUBA3D, RP11-1221G12.2, TSSK2, RP11-15B24.3, NBPF5P, OR7E28P, CDRT15, UBE2L4, UBE2L2, SPDYE18, AC007389.1, AC114737.3, C3orf85, REG3G, HCG27, C5orf67, IGHGP, TMSB4XP6, BMS1P7, CALML3, CPO, NUS1P2,
RBMY2BP, RP11-702H23.2, RAB40AL, KRT18P7, HPD, RP11-262H14.11, RP11-404P21.9, TPBGL, ENPP7P4, RP11-231I13.2, AC018804.6, RBMY2CP, RBMY2DP, PARP4P3, ST3GAL1P1, RP11-645C24.4, RP11-50E11.2, OR1H1P, OR6E1P, RNF2P1, CTD-2313N18.7, GCSHP3, OOSP1, TRGV1, RP11-96A1.4,
IMPA1P1, RP5-1173I20.1, SFTA3, SPTLC1P1, GRIFIN, NBPF7P, RP11-193F5.4, CTC-250P20.2, RP11-403F21.4, ANTXRL, AP002884.2, OR52V1P, AC144568.4, FAM91A3P, PKD1L3, ORM1, MRPS6P2, RP11-274B21.2, FAM90A12, OR5BT1P, SERTM2, DUXAP8, RP11-192N10.2, AC093724.2, BP-2171C21.2,
RP11-343C2.9, HNRNPA1P7, IGHE, OR5BA1P, CASP8AP2, RP11-119F19.4, KRT8P47, RP13-210D15.9, BMS1P21, AC055876.1, LRRC37A15P, RP11-402G3.5, TRGV4, AC073464.7, GAPDHS, FRG2KP, TRGV5, CATSPERZ, RP11-132M7.2, KRT8P46, NLRP3P1, VWFP1, UMOD, CYP2G1P, CACNA1S,
CTD-2575K13.6, HSD3BP5, MYH7, RP3-465N24.5, RP11-65N13.6, RP11-553K23.2, MALL, OR6F1, TRGV3, MYOT, UBE2Q2P11, RP11-81A22.5, RP11-343C2.7, SYT14P1, RP11-346M5.1, RP11-402G3.3, RP11-551L14.8, KRT37, RP11-12A20.11, RBBP4P2, RP11-506K19.1, DRC11L, ZP3RP, FAM25G, CLCA3P,
CEACAM20, AKR1C8, HMGN2P27, MAGEB17, YTHDF3, RPL29P23, AC098826.5, AF001550.9, PFN1P10, FDPSP7, SLC25A24P1, ZNF705EP, RP13-228J13.10, FAM187B2P, RNF126P1, BEND3P3, KCNK4, RP11-119J18.1, LDHAL6B, RP11-723O4.3, DPYS, IGKJ3, AC068279.3, EIF4BP2, OR2C3,
CDRT15P1, TP53TG3D, AC092835.2, NRN1L, IGKV3OR2-268, ZBTB32, RP1-172N19.1, IGKV1D-33, UOX, FAM238A, FAM25A, MRPL35P3, RP11-508N22.9, IFNWP19, ACTG1P10, FGL1, SPATA20P1, C1QTNF3-AMACR, FAM25C, PYY2, GPR78, RP13-210D15.4, CPSF1P1, PRR13P1, STRIP1,
C3orf80, SYNM, MAL2, BLID, RP11-106M3.2, CTD-2007N20.1, RNASE2, RBMY2AP, LMOD1, RP11-211N8.3, CSPG4P11, VENTXP6, SLC6A21P, AC012501.3, GOLGA8M, XX-FW81066F1.2, RP5-1065J22.4, RP11-322E11.6, BPIFB9P, LILRA3, MT1CP, RP11-440I14.4, RP11-613H2.1, RSU1P3, RP11-346J10.2
